Disease: multiple epiphyseal dysplasia 1
Species: Danio rerio
Database: Alliance of Genome Resources disease annotations
Description: A multiple epiphyseal dysplasia that has material basis in heterozygous mutation in the COMP gene on chromosome 19p13.
Identifier: DOID:0070303
Synonyms: EDM1; MED1; multiple epiphyseal dysplasia, cartilage oligomeric matrix protein related; multiple epiphyseal dysplasia, COMP-related; MULTIPLE EPIPHYSEAL DYSPLASIA TYPE 1; polyepiphyseal dysplasia type 1
Parent terms: is a autosomal dominant disease; is a multiple epiphyseal dysplasia
Evidence codes: IEA electronic annotation

Associated genes (1):
- comp (cartilage oligomeric matrix protein): implicated via orthology, IEA based on COMP (Hsa)
